# PMC9356431-12885 2022 9909 MOESM10 ESM.xlsx-Down-circRNAs And Source genes-Source Gene Name

Organism: Homo sapiens
Source: Enrichr library Rummagene signatures
Set type: gene sets mined from supplementary tables of open-access papers
Resource: https://rummagene.com/

Labelled down (130):
- NRF1 (nuclear respiratory factor 1)
- DENND4A (DENN domain containing 4A)
- AGAP1 (ArfGAP with GTPase domain, ankyrin repeat and PH domain 1)
- CD2AP (CD2 associated protein)
- RO60 (Ro60, Y RNA binding protein)
- IPO5 (importin 5)
- CYP26B1 (cytochrome P450 family 26 subfamily B member 1)
- P4HA1 (prolyl 4-hydroxylase subunit alpha 1)
- PCCA (propionyl-CoA carboxylase subunit alpha)
- XKR9 (XK related 9)
- BMPR2 (bone morphogenetic protein receptor type 2)
- XPO5 (exportin 5)
- HECTD1 (HECT domain E3 ubiquitin protein ligase 1)
- PPIG (peptidylprolyl isomerase G)
- PARD3 (par-3 family cell polarity regulator)
- PSMD14 (proteasome 26S subunit, non-ATPase 14)
- PPP2CA (protein phosphatase 2 catalytic subunit alpha)
- PPP3CB (protein phosphatase 3 catalytic subunit beta)
- LUZP2 (leucine zipper protein 2)
- TPRG1 (tumor protein p63 regulated 1)
- LIPC (lipase C, hepatic type)
- TMEM245 (transmembrane protein 245)
- ALDH5A1 (aldehyde dehydrogenase 5 family member A1)
- MAP3K8 (mitogen-activated protein kinase kinase kinase 8)
- KDM4C (lysine demethylase 4C)
- MACO1 (macoilin 1)
- FBXO7 (F-box protein 7)
- FGL1 (fibrinogen like 1)
- TTC13 (tetratricopeptide repeat domain 13)
- GXYLT1 (glucoside xylosyltransferase 1)
- UTRN (utrophin)
- RNF4 (ring finger protein 4)
- TNPO1 (transportin 1)
- PIGN (phosphatidylinositol glycan anchor biosynthesis class N)
- KCNT2 (potassium sodium-activated channel subfamily T member 2)
- ETV6 (ETS variant transcription factor 6)
- AGFG1 (ArfGAP with FG repeats 1)
- FBXL4 (F-box and leucine rich repeat protein 4)
- CREB1 (cAMP responsive element binding protein 1)
- TESC (tescalcin)
- HTT (huntingtin)
- SWAP70 (switching B cell complex subunit SWAP70)
- SDE2 (spliceosome associated SDE2)
- VPS13B (vacuolar protein sorting 13 homolog B)
- UPF2 (UPF2 regulator of nonsense mediated mRNA decay)
- SCN8A (sodium voltage-gated channel alpha subunit 8)
- BTBD7 (BTB domain containing 7)
- CRPPA (CDP-L-ribitol pyrophosphorylase A)
- VPS54 (VPS54 subunit of GARP complex)
- SOX6 (SRY-box transcription factor 6)
- ARSB (arylsulfatase B)
- FBXW8 (F-box and WD repeat domain containing 8)
- SOBP (sine oculis binding protein homolog)
- KIF26B (kinesin family member 26B)
- DOCK5 (dedicator of cytokinesis 5)
- HMBOX1 (homeobox containing 1)
- AEBP2 (AE binding protein 2)
- AOX1 (aldehyde oxidase 1)
- TMEM181 (transmembrane protein 181)
- EVI5 (ecotropic viral integration site 5)
- NECTIN3 (nectin cell adhesion molecule 3)
- TUT4 (terminal uridylyl transferase 4)
- ACSF3 (acyl-CoA synthetase family member 3)
- ATF6 (activating transcription factor 6)
- MED13 (mediator complex subunit 13)
- KCMF1 (potassium channel modulatory factor 1)
- GPBP1L1 (GC-rich promoter binding protein 1 like 1)
- CENPI (centromere protein I)
- RFC4 (replication factor C subunit 4)
- RNF217 (ring finger protein 217)
- FAM169A (family with sequence similarity 169 member A)
- RAPH1 (Ras association (RalGDS/AF-6) and pleckstrin homology domains 1)
- RYK (receptor like tyrosine kinase)
- WWP1 (WW domain containing E3 ubiquitin protein ligase 1)
- CREBBP (CREB binding lysine acetyltransferase)
- FNDC3B (fibronectin type III domain containing 3B)
- TOX2 (TOX high mobility group box family member 2)
- NDFIP2 (Nedd4 family interacting protein 2)
- CD46 (CD46 molecule)
- USO1 (USO1 vesicle transport factor)
- ADGRA3 (adhesion G protein-coupled receptor A3)
- ZNF451 (zinc finger protein 451)
- HINFP (histone H4 transcription factor)
- AGFG2 (ArfGAP with FG repeats 2)
- USP54 (ubiquitin specific peptidase 54)
- DIS3 (DIS3 exosome endoribonuclease and 3'-5' exoribonuclease)
- ACSL4 (acyl-CoA synthetase long chain family member 4)
- WDR37 (WD repeat domain 37)
- HERC4 (HECT and RLD domain containing E3 ubiquitin protein ligase 4)
- PRELID2 (PRELI domain containing 2)
- GON4L (gon-4 like)
- DPYD (dihydropyrimidine dehydrogenase)
- CEP70 (centrosomal protein 70)
- ST3GAL6 (ST3 beta-galactoside alpha-2,3-sialyltransferase 6)
- TNPO3 (transportin 3)
- PCM1 (pericentriolar material 1)
- PMS1 (PMS1 homolog 1, mismatch repair system component)
- COQ5 (coenzyme Q5, methyltransferase)
- NDST1 (N-deacetylase and N-sulfotransferase 1)
- YY1AP1 (YY1 associated protein 1)
- GATM (glycine amidinotransferase)
- PCSK6 (proprotein convertase subtilisin/kexin type 6)
- TMTC4 (transmembrane O-mannosyltransferase targeting cadherins 4)
- ACOT9 (acyl-CoA thioesterase 9)
- SEC24B (SEC24 homolog B, COPII component)
- EVC2 (EvC ciliary complex subunit 2)
- ITPR2 (inositol 1,4,5-trisphosphate receptor type 2)
- LDHA (lactate dehydrogenase A)
- PPARG (peroxisome proliferator activated receptor gamma)
- EML4 (EMAP like 4)
- GDI2 (GDP dissociation inhibitor 2)
- HEATR5B (HEAT repeat containing 5B)
- NR3C1 (nuclear receptor subfamily 3 group C member 1)
- RSPRY1 (ring finger and SPRY domain containing 1)
- TTC3 (tetratricopeptide repeat domain 3)
- TTC28 (tetratricopeptide repeat domain 28)
- C1GALT1 (core 1 synthase, glycoprotein-N-acetylgalactosamine 3-beta-galactosyltransferase 1)
- TRIM24 (tripartite motif containing 24)
- CATSPERE (catsper channel auxiliary subunit epsilon)
- APLF (aprataxin and PNKP like factor)
- ZFX (zinc finger protein X-linked)
- ZNF143 (zinc finger protein 143)
- KNG1 (kininogen 1)
- DNAH14 (dynein axonemal heavy chain 14)
- TARBP1 (tRNA guanosine 2 -O-methyltransferase TARBP1)
- BIRC6 (baculoviral IAP repeat containing 6)
- SNX7 (sorting nexin 7)
- LMBR1 (limb development membrane protein 1)
- VPS13A (vacuolar protein sorting 13 homolog A)
- EML6 (EMAP like 6)

Study: PMC9356431
